Organism: Sus scrofa
Source: Gene Ontology annotations
Aspect: biological process
Evidence codes: IMP mutant phenotype

Genes annotated directly (1):
- PRKAR2A: involved in, IMP (occurs in primary oocyte) PMID:22674394

GO term: negative regulation of cAMP-dependent protein kinase activity
Any process that stops, prevents or reduces the frequency, rate or extent of cAMP-dependent protein kinase activity.
Identifier: GO:2000480
Synonyms: negative regulation of 3',5' cAMP-dependent protein kinase activity; negative regulation of 3',5'-cAMP-dependent protein kinase activity; negative regulation of adenosine 3',5'-cyclophosphate-dependent protein kinase activity; negative regulation of ATP:protein phosphotransferase (cAMP-dependent) activity; negative regulation of cAMP-dependent protein kinase, intrinsic catalyst activity; negative regulation of cyclic AMP-dependent protein kinase activity
Parent terms: is a negative regulation of protein serine/threonine kinase activity; is a regulation of cAMP-dependent protein kinase activity
